Fibromatosis
Homo sapiens, DisGeNET, all sources

UMLS: C0016048
Class: Neoplastic Process

Score 0.3 or more (2):
- GRM1 (glutamate metabotropic receptor 1)
- ANTXR2 (ANTXR cell adhesion molecule 2)

Score 0.1 to 0.3 (1):
- CTNNB1 (catenin beta 1)

Score below 0.1, mostly text-mined (19):
APC TP53 CAV1 CD34 ESR1 FN1 FOLH1 GAPDH KIT PTGS2 SOX11 TOP2A FOSL1 MED12 ASTE1 LEF1 MOV10L1 CEP55 CHAMP1
